# chromosome, telomeric repeat region

Organism: Sus scrofa
Source: Gene Ontology annotations
Aspect: cellular component
Evidence codes: IBA biological aspect of ancestor; IEA electronic annotation

A complex of DNA and protein that seals the end of a chromosome. The telomeric repeat DNA consists of simple tandemly repeated sequences specific for each species. Typically one strand is G-rich and the other C-rich. The G-rich strand forms a 3'-terminal overhang, the length of which varies with species. The single strand overhang is bound by a variety of proteins, including telomere capping proteins that bind to the single-stranded DNA and seal the telomeric loop.

Genes annotated directly (1):
- RIF1 (replication timing regulatory factor 1): is active in, IBA; IEA

Further genes annotated to more specific terms (10):
TEN1, POT1, TERB1, ACD, CTC1, TERF2IP, STN1, TERF2, TINF2, TERF1

Identifier: GO:0140445
Parent terms: is a chromosome, telomeric region
Child terms with annotated genes: telomere cap complex (10)
